Organism: Rattus norvegicus
Source: Rat Genome Database, Mammalian Phenotype annotations

Genes whose perturbation gives this phenotype (1):
- Nfe2l2 (NFE2 like bZIP transcription factor 2): PMID:27071940

Phenotype: abnormal incisor color
anomaly in the color and shading of the incisor, which normally presents in shades of white
Identifier: MP:0010096
Synonyms: abnormal incisor colour
Parent terms: is a abnormal incisor morphology; is a abnormal tooth color
